# glucose import

Organism: Homo sapiens
Source: Harmonizome dataset GO Biological Process Annotations 2023
Set type: biological process
Association: gene-biological process associations from curated gene annotations
Measurement: association by literature curation

The directed movement of the hexose monosaccharide glucose into a cell or organelle. (Gene Ontology, GO_0046323)

Genes (13):
- SLC2A2 (solute carrier family 2 member 2)
- SLC27A1 (solute carrier family 27 member 1)
- TRARG1 (trafficking regulator of GLUT4 (SLC2A4) 1 (gene/pseudogene))
- SLC2A1 (solute carrier family 2 member 1)
- RAB4B (RAB4B, member RAS oncogene family)
- SORT1 (sortilin 1)
- SLC2A14 (solute carrier family 2 member 14)
- SLC2A3 (solute carrier family 2 member 3)
- SLC2A4 (solute carrier family 2 member 4)
- DHRS7C (dehydrogenase/reductase 7C)
- HNF1A (HNF1 homeobox A)
- SLC27A4 (solute carrier family 27 member 4)
- ZDHHC7 (zDHHC palmitoyltransferase 7)

Link: http://amigo.geneontology.org/amigo/term/GO_0046323
